Organism: Homo sapiens
Source: ChEA3 tissue library, heart
Content: genes co-expressed with the factor in samples of this tissue

Co-expressed genes (300):
AGO3, KLRD1, MBD5, ZNF26, MYO9A, TNRC6B, ASH1L, HELB, ZNF407, ATAD2B, STK3, CCDC122, BDP1, CYB5R5, MKLN1, AL023806.1, TCEANC2, CEP350, ZNF426, SLC60A2, WDFY3, PHC3, BIRC6, UBN2, REV3L,
LATS1, SPATA6L, GDAP2, SMG1P3, SPG11, ZC3H11D, GK5, ASB3, RP11-536C10.3, CNKSR3, CCDC30, C6orf163, HNRNPA1P54, CLN5, HERC1, ZSCAN30, TMEM212, PDE6A, RAPGEF6, POU5F2, MTRFR, KMT2C, SCAF8, CEP43, USP8,
KYNU, RP11-169L17.3, ZNF451, ZNF527, N4BP2L2, MYCBP2, CENPC, C4BPB, MLH3, SMAD2, STK33, MDM4, ZNF37BP, TUT4, SETX, LRRC57, NPFFR1, SYNE2, ERCC6L2, ZNF431, ZNF333, UTRN, HECTD1, ARFGEF1, BLTP1,
TMEM213, ZNF91, ZBTB25, ZNF782, LPP, ZNF483, ANKRD17, HTN3, SHC4, CDKL5, ZBED6, KIR3DX1, ZNF568, ZNF37A, ZNF283, RP11-454F8.2, OTULIN, ZNF445, TRPM7, MACF1, MAP3K2, BRD10, EFCAB6, ERVW-1, TBC1D32,
SHISA9, LCLAT1, INO80D, ZDHHC15, AKR1B15, ZNF780A, EMSY, RUFY3, LNPEP, CDKAL1, ANKAR, LINC02898, ZNF585B, CHD6, ZNF234, LRRTM2, VPS13B, RUFY2, RAPGEF2, SCAF11, UBR5, TRMT10B, ZNF430, APC, ZNF557,
MAP3K4, DYRK1A, ZNF250, SENP7, PCM1, PDE12, BRAF, CCDC144BP, APOL4, MTO1, HOOK3, ZKSCAN3, USP45, ZNF726, ZNF793, SAG, CTCFL, DENND4C, PDS5B, EPPIN, PGBD2, RANBP2, PPP1R9A, ZNF81, AKAP9,
SMG1, KIAA0825, VCPIP1, FGD4, NPHP3, ZNF788P, OPHN1, ANKRD36, ZNF99, GIGYF2, MRPL42, ZNF559, PLCB1, CEP112, DDX60L, RALGAPA1P1, RALGAPA1, NR2C2, TTC21B, ICE2, DDX6, ANGEL2, ZNF460, ZNF780B, CHD9,
PCNX1, FNIP1, GLIPR1L2, PCDHA4, ITPR1, ZNF546, FAM135A, PIK3C3, MTPAP, ANKRD36C, ZNF141, ZNF236, RP11-767N6.2, SETD2, ZNF268, NCOA2, PCDH9, ZFP14, ZNF619, SZT2, RBMS3, KMT2E, NOL9, KRIT1, RASAL2,
GPALPP1, USF3, ATF7IP, MPV17L, C3orf70, FAM221A, ZNF772, NKTR, NUFIP2, RTTN, MLANA, ATM, C8orf34, CSMD3, ZNF17, EFHC1, ITK, ZFYVE16, ZNF493, AHCTF1, CEP192, RP11-274B21.1, ZNF776, AC073333.1, INTU,
RP1-76C18.1, PTPRG, ZNF480, CNTRL, KLF12, TMC2, ZBTB8B, ZNF507, KANSL1, SPICE1, NF1, NAPG, TMEM33, GVQW1, ZNF429, AKAP11, OMG, DDHD1, INVS, SMG1P1, MPDZ, BMPR2, RNF180, SPTBN1, RP11-9J18.1,
PUS7L, ZC3H12C, PABPC1P11, POLK, ZNF548, USP34, RP11-631M6.3, CHRM5, NIPBL, ZBP1, GPR137C, OR7D2, RBM26, NAA16, ZFX, ATRX, UBR2, PLEKHA3, SMG1P5, KLF8, ZNF510, ZNF587, PLXNC1, MRPS17P1, NBAS,
CYP4F8, NCKAP5, C8orf44, SENP5, GRM6, AC000367.1, FAM227A, BTBD7, FAT4, RALGAPA2, ADAM32, ALS2, METTL25, GON4L, XRCC2, CNOT6L, ARFGEF2, GYG2P1, SHPRH, ALPK1, SFMBT2, TBC1D8B, KMT2A, ARHGEF12, XIAP

Transcription factor: ZNF562 (zinc finger protein 562)
